ribosomal small subunit binding
Arabidopsis thaliana, Gene Ontology annotations

Binding to a small ribosomal subunit.

Identifier: GO:0043024
Parent terms: is a ribosome binding
Aspect: molecular function
Evidence codes: IBA biological aspect of ancestor; IPI physical interaction

Genes annotated directly (1):
- TOC159 (translocon at the outer envelope membrane of chloroplasts 159): enables, IPI with SSR16 PMID:24736607

Genes annotated directly: enables, IBA (5):
- ABCE1 (RNAse l inhibitor protein 1)
- ABCE2 (RNAse l inhibitor protein 2)
- AT1G30960 (GTP-binding family protein)
- AT5G66470 (GTP-binding protein Era-like protein)
- AT4G34730 (ribosome-binding factor A family protein)
